GO term: T-helper 17 cell lineage commitment
Species: Rattus norvegicus
Database: Gene Ontology annotations
Description: The process in which a CD4-positive, alpha-beta T cell becomes committed to becoming a T-helper 17 cell, a CD4-positive, alpha-beta T cell with the phenotype RORgamma-t-positive that produces IL-17.
Identifier: GO:0072540
Synonyms: T-helper 17 cell fate commitment; Th17 cell lineage commitment; Th17 fate commitment
Parent terms: is a T-helper cell lineage commitment; part of T-helper 17 cell differentiation
Aspect: biological process
Evidence codes: IEA electronic annotation; ISO sequence orthology; ISS sequence or structural similarity

Genes annotated directly (8):
- Batf (basic leucine zipper ATF-like transcription factor): involved in, ISS; IEA; ISO
- Stat3 (signal transducer and activator of transcription 3): involved in, ISS; ISO
- Slamf6 (SLAM family member 6): involved in, ISO
- Il6r (interleukin 6 receptor): involved in, ISS; ISO
- Il6 (interleukin 6): involved in, ISS; ISO
- Irf4 (interferon regulatory factor 4): involved in, IEA; ISO
- Ly9 (lymphocyte antigen 9): involved in, ISO
- Otud5 (OTU deubiquitinase 5): acts upstream of or within, ISO
